GOBP_CELLULAR_RESPONSE_TO_REACTIVE_OXYGEN_SPECIES
Homo sapiens, MSigDB 2026.2.Hs, GO biological process

cellular response to reactive oxygen species

Exact source: GO:0034614

Members (139):
PPP5C, MAP3K5, MB, HDAC6, FABP1, BNIP3, MET, ROMO1, ANKZF1, MDM2, PEX2, ENDOG, SETX, CA3, PRKCD, PRDX1, PDGFRA, TPM1, ERN1, BECN1, MAPK7, CYGB, IL18BP, PPIF, GPR37,
HSP90AA1, AGAP3, TXN, PRDX3, APOA4, AMBP, EDN1, PEX10, MIRLET7B, CRYGD, TNFAIP3, CDK1, RHOB, CBX8, FYN, PDCD10, LRRK2, RIPK3, TOP2B, RPS3, PXN, AQP1, NET1, IL18RAP, FOS,
TRPM2, AIFM1, PARK7, NFE2L2, MAPK9, SLC8A1, MT3, PEX13, TRPA1, DHFR, HGF, PEX14, OGG1, PRKAA1, NOS3, DDR2, SRC, FBLN5, ECT2, SOD2, FOXO3, MYB, ZNF580, PCNA, GCH1,
PAWR, CFL1, GPR37L1, CD36, MMP3, MIR34A, UCP1, CAT, LCN2, ATM, CCS, PDGFD, FOXP1, RACK1, DHFRP1, PLEKHA1, NQO1, MIR107, PTPRK, MAP1LC3A, PJVK, ATOX1, STK25, CAMKK2, BTK,
MAP2K4, MAPT, SOD1, SIRT1, BMP7, FXN, PKD2, ERCC6L2, PRDX2, ABL1, MIR17, MIR133A1, KLF4, ADPRS, PPEF2, TRAP1, MIR92A1, ATP7A, TET1, PRDX5, SIRPA, CYP1B1, PINK1, MIR21, SOD3,
PEX5, MAPK13, RELA, PDK2, RIPK1, IL6, OSER1, NPPA, KLF2, FER, AKT1, MIR103A1, MAPK8, PEX12
